MYO1F (Homo sapiens): relations recorded in curated interaction databases

MYO1F interacts with ANLN (BioGRID) [PMID 31586073]; ATOSB (IntAct/BioGRID) [PMID 32296183]; AURKB (BioGRID) [PMID 31586073]; AVIL (IntAct/BioGRID) [PMID 28514442]; BMI1 (IntAct) [PMID 34316702]; CDKL2 (IntAct/BioGRID) [PMID 32707033]; CHMP4B (BioGRID) [PMID 31586073]; DCPS (BioGRID) [PMID 29478914]; DDX54 (BioGRID) [PMID 33961781]; ECT2 (BioGRID) [PMID 31586073]; EWSR1 (IntAct/BioGRID/HPRD) [PMID 16189514]; H1-0 (IntAct/BioGRID) [PMID 30021884]; HDAC6 (BioGRID) [PMID 35676659]; IL1RL2 (IntAct/BioGRID) [PMID 28514442]; INHBE (IntAct/BioGRID) [PMID 28514442]; IRF9 (IntAct/BioGRID) [PMID 21988832]; KIF14 (BioGRID) [PMID 31586073]; KIF20A (BioGRID) [PMID 31586073, 33961781]; KIF23 (BioGRID) [PMID 31586073]; KLK10 (BioGRID) [PMID 33961781]; LMNB1 (IntAct/BioGRID) [PMID 30021884]; LRRK2 (BioGRID) [PMID 20876399]; NHLRC2 (BioGRID) [PMID 30397336]; NLRP12 (IntAct) [PMID 32226298]; OSTF1 (IntAct/BioGRID) [PMID 28514442, 33961781].
MYO1F interacts with PLEKHA4 (BioGRID) [PMID 31091453]; PRC1 (BioGRID) [PMID 31586073]; PRKN (BioGRID) [PMID 35509820]; PYCR2 (IntAct/BioGRID) [PMID 26186194, 28514442]; RHBDD1 (BioGRID) [PMID 33961781]; RIGI (BioGRID) [PMID 32513696]; RPA1 (BioGRID) [PMID 24332808]; RPA2 (BioGRID) [PMID 24332808]; RPA3 (BioGRID) [PMID 24332808]; SCNM1 (IntAct/BioGRID) [PMID 32296183]; SETDB1 (BioGRID) [PMID 27732843]; SH3BP2 (IntAct/BioGRID) [PMID 32296183]; STYK1 (BioGRID) [PMID 33961781]; TRIM35 (IntAct/BioGRID) [PMID 28514442]; VAMP5 (BioGRID) [PMID 33961781].